Experiment (factor, cell type, genome): E2F6 H1HESC HG19
Species: Homo sapiens
Database: ChEA3, ENCODE ChIP-seq library
Content: genes bound by the factor in one ENCODE ChIP-seq experiment

Putative targets (1810):
AATF, ABCB4, ABCB6, ABCC4, ABHD10, ABHD11, ABHD13, ABHD5, ABLIM3, ACAD9, ACBD7, ACCS, ACER2, ACOT13, ACOT9, ACTL8, ACTN2, ADAD2, ADAM17, ADAMTS14, ADAMTSL1, ADAT1, ADAT2, ADCYAP1, ADHFE1,
ADRA2A, ADRB2, ADSL, AEN, AFF4, AFG3L1P, AGFG2, AGK, AGPS, AGTPBP1, AIMP2, AK2, AKAP11, AKAP13, AKAP7, AKR1A1, AKR1B1, AKR1E2, ALDH1B1, ALDH2, ALDOA, ALG12, ALKAL2, ALKBH2, ALOX5,
ALX1, AMDHD1, AMDHD2, AMER1, AMN1, AMPH, ANAPC11, ANG, ANKEF1, ANKK1, ANKRD13C, ANKRD18DP, ANKRD26, ANKRD37, ANKRD39, ANXA4, ANXA6, AOX1, AP1AR, AP3M2, AP3S1, APBB3, APCDD1L, APOBEC3B, AQP5,
ARB2A, ARFGAP3, ARFIP1, ARHGEF3, ARL2, ARL2-SNX15, ARL4A, ARMC1, ARMC10, ARMC9, ARMCX1, ARPC5L, ARPP19, ARRB2, ARSK, ART5, ASAH2B, ASAP1, ASCC3, ASH2L, ASNSD1, ASRGL1, ASTE1, ATAD1, ATAD5,
ATF7IP, ATG12, ATG14, ATG16L1, ATG16L2, ATG3, ATM, ATP23, ATP5F1A, ATP5MK, ATP6V0A1, ATP6V1B2, ATP6V1C1, ATP6V1H, ATPAF1, ATR, ATXN3, AUH, AURKB, AVL9, AVPI1, AZI2, B3GAT3, B3GNT4, B4GALNT1,
B4GALT7, BACE2, BBS10, BCAR3, BCAS3, BCAT2, BCDIN3D, BCL2L11, BCS1L, BET1L, BHLHE41, BICC1, BIRC5, BIVM, BLM, BLOC1S1, BLOC1S6, BLTP3B, BMAL2, BMS1, BOK, BRIP1, BSG, BTD, BTG3,
BUB3, BUD13, C1QBP, C1QTNF2, C2CD4A, C2CD4B, C2CD5, CA12, CA3, CAGE1, CAHM, CALU, CANX, CAPN7, CARMIL2, CASP2, CASP8AP2, CATSPER2P1, CBLC, CBLN4, CBR1, CC2D1A, CCAR1, CCDC102B, CCDC117,
CCDC122, CCDC137, CCDC138, CCDC148, CCDC15, CCDC150, CCDC159, CCDC167, CCDC169, CCDC169-SOHLH2, CCDC180, CCDC25, CCDC28B, CCDC34, CCDC51, CCDC7, CCDC73, CCDC83, CCDC86, CCDC87, CCNB1, CCNP, CCS, CCT3, CD164,
CD46, CD47, CD55, CDC123, CDC16, CDC20B, CDC45, CDC50A, CDC6, CDC73, CDCA7, CDCA7L, CDK1, CDK4, CDK5RAP3, CDKL2, CDKN2AIP, CDKN3, CDS2, CDT1, CDX4, CENPA, CENPF, CENPH, CENPK,
CEP126, CEP152, CEP162, CEP295, CEP41, CEP55, CEP68, CEP83, CERS6, CFAP184, CFAP251, CFAP43, CFAP57, CFAP58, CFAP97, CFTR, CHAF1A, CHAF1B, CHAMP1, CHCHD2, CHCHD5, CHD9, CHERP, CHMP3, CHRDL1,
CHRNA5, CHRNA9, CHST13, CHST9, CHSY1, CHTF18, CIBAR1-DT, CIDEA, CIP2A, CISH, CITED4, CKLF, CKLF-CMTM1, CKS1B, CLCC1, CLCN5, CLCN7, CLGN, CLK1, CLK2, CLN8, CLNS1A, CLSPN, CLTB, CLUH,
CMC1, CMTM4, CMYA5, CNKSR2, CNN3, CNOT10, CNOT6, CNP, CNTD1, CNTLN, CNTNAP1, COA4, COA7, COBLL1, COL13A1, COL1A2, COL25A1, COL26A1, COL4A3, COL4A4, COMMD4, COPS3, COPS6, COQ8A, COX10,
COX17, COX18, CPD, CPLANE2, CPLX3, CPNE3, CPNE8, CPOX, CPSF1, CPVL, CPXM2, CR1, CRCP, CRIP3, CRKL, CROT, CRYBB2P1, CRYL1, CSRNP3, CSRP1, CST6, CTSC, CTSH, CUL4B, CXCL5,
CYB561A3, CYB561D2, CYB5B, CYP2J2, CYP2U1, DANCR, DARS1, DCAF10, DCAF12L2, DCAF16, DCBLD1, DCBLD2, DCK, DCLRE1C, DCP1B, DCP2, DCTN4, DCTPP1, DCXR, DDHD2, DDX1, DDX11, DDX18, DDX19A, DDX25,
DDX39A, DDX46, DDX54, DDX55, DEF8, DEK, DEPDC1, DEPDC1B, DERL1, DEUP1, DFFA, DHCR24, DHDDS, DHDH, DHRS12, DHTKD1, DHX32, DHX33, DHX34, DIAPH1, DIAPH3, DLD, DLEU1, DLEU7, DLGAP5,
DMRT2, DMRT3, DNA2, DNAAF10, DNAAF11, DNAH10, DNAH14, DNAI2, DNAJB9, DNAJC1, DNAJC10, DNAJC11, DNAJC2, DNAJC21, DNAL1, DOCK8, DOLK, DPP7, DPRX, DPY19L2P2, DPY19L2P4, DPY19L4, DR1, DRC1, DRC4,
DRC5, DROSHA, DSCAM, DSCC1, DSN1, DTL, DTYMK, DYM, DYNC2I2, DYNLT2, DYNLT2B, DYNLT3, DYNLT5, DZIP3, E2F2, E2F7, EAF2, EARS2, EBAG9, EBPL, ECEL1P2, EDEM2, EDF1, EEF1B2, EEF2K,
EEFSEC, EFCAB14, EFCAB7, EI24, EID1, EID3, EIF1AD, EIF2AK2, EIF2B3, EIF3A, EIF3D, EIF3J, EIF3K, EIF3L, EIF4A1, EIF4E2, EIF4E3, EIF4EBP2, EIF4G1, EIF5B, EIPR1, ELAC1, ELL3, ELMOD2, ELOVL3,
ELOVL4, ELP4, EMC2, EMC3, EME1, ENO1-AS1, ENTR1, EPB41L5, EPC1, EPM2AIP1, ERCC6L, ERGIC3, ERH, ERLIN1, ESCO1, ESCO2, ESF1, ETFA, ETFB, ETHE1, ETNPPL, EXO5, EXOG, EXOSC3, EXOSC5,
EXOSC9, EYA4, EZH1, F2RL1, FAABTP, FAAH, FABP5P3, FAHD1, FAIM, FAM110B, FAM111A, FAM151B, FAM161B, FAM171B, FAM174B, FAM184B, FAM215A, FAM234A, FAM3B, FAM3C, FAM43A, FAN1, FANCA, FANCB, FANCD2,
FANCI, FANCL, FARSB, FASTKD2, FASTKD3, FBF1, FBL, FBXL13, FBXL18, FBXL21P, FBXO10, FBXO27, FBXO30, FBXO32, FBXO39, FBXO4, FBXO47, FBXW8, FDPS, FDX1, FFAR4, FGF13, FGF14-IT1, FGF23, FGF9,
FHIT, FIGNL1, FKTN, FLT3, FMN2, FNBP4, FOXN4, FOXRED2, FPGS, FRMD8, FTCDNL1, FUNDC2, FUT9, FUZ, FYCO1, G2E3, G3BP2, G6PC3, GAA, GABPB1, GABRE, GAD2, GADD45G, GAK, GAL,
GALNT3, GALR1, GASK1A, GATAD1, GCA, GCAT, GCC1, GCDH, GCSH, GDA, GEM, GEMIN4, GEMIN5, GEMIN6, GEMIN7, GEMIN8P4, GFI1, GFM2, GFPT1, GFRA2, GGA1, GGA2, GGACT, GGCT, GINS1,
GINS3, GLDC, GLE1, GLP1R, GMCL1, GMPR, GNB4, GNPAT, GNPDA1, GOLGA4, GOLIM4, GOLT1A, GOLT1B, GOPC, GPC3, GPCPD1, GPD1L, GPN3, GPR180, GPR19, GPR37, GPR39, GPR83, GPRC5A, GRAMD2A,
GREM1, GRIA1, GRN, GRPEL2, GSAP, GSR, GSTA4, GSTCD, GTF2H1, GTF3A, GTF3C2, GTF3C3, GTF3C6, GTPBP8, GUCY1B1, GUF1, GUSB, GYG1, H2AX, H4C13, HAGH, HASPIN, HAUS1, HAUS4, HAUS5,
HAUS6, HDAC10, HDAC2, HEMK2, HERC3, HERPUD1, HERPUD2, HEY2, HIBADH, HIF1A, HIGD2A, HILPDA, HLCS, HLF, HLTF, HMBS, HMGCS1, HMGXB3, HMSD, HNRNPF, HNRNPK, HNRNPR, HOOK1, HORMAD2, HOXC13,
HPCAL4, HPS3, HS3ST3B1, HSF2BP, HSP90B1, HSPA12B, HSPA14, HSPA2, HSPA4L, HSPA6, HSPA7, HSPA9, HSPB1, HSPBAP1, HTR1E, HVCN1, HYDIN, IARS1, ICE2, ICMT, IDE, IER5, IFI30, IFNAR1, IFT140,
IFT38, IFT56, IFT81, IGFBP3, IGHMBP2, IKZF1, IKZF3, IL17RB, IL17RC, IL20RB, IL4I1, ILF2, ILF3, IMMP1L, IMPDH2, INKA2, INPP4B, INTS1, INTS12, INTS7, IQCB1, IRAK3, IRAK4, IRF1, ISG20,
ISL2, ISM2, ITGA1, ITGA11, ITGB3BP, ITPKA, ITPRIPL1, IWS1, IZUMO2, JAG1, JAKMIP1, JMJD8, JMY, JPH1, JPT2, KANSL3, KASH5, KATNB1, KAZALD1, KCND3, KCNG1, KCNH4, KCNJ11, KCNK15, KCNK5,
KCTD5, KDELR2, KDM4C, KEAP1, KHDRBS2, KIAA0825, KIAA1328, KIAA1586, KIF23, KIF2C, KITLG, KLF10, KLF5, KLHDC7A, KLHL22, KLHL27, KNTC1, KPNA3, KRABD4, KRR1, KRTCAP3, L3MBTL2, LACTB2, LAD1, LAGE3,
LAMA2, LAMP1, LAMTOR1, LANCL1, LATS1, LCA5, LCORL, LDHAL6A, LDHC, LDLRAD3, LEF1, LEKR1, LENG1, LETM2, LGR5, LHX2, LIG3, LIG4, LIMK2, LIN9, LINC00051, LINC00467, LINC00954, LIPA, LIPT1,
LMAN2, LNPK, LNX1, LPAR4, LRATD1, LRATD2, LRPAP1, LRRC27, LRRC28, LRRC58, LRRC59, LRRC61, LRRC8B, LRRK2, LSG1, LSM4, LTBR, LUC7L, LUC7L2, LUC7L3, LY75, LY75-CD302, LYAR, LYPD6B, LZTFL1,
LZTR1, MACROD1, MAD2L1, MAD2L1BP, MAEL, MAGOHB, MAN1A1, MAN2B2, MANBA, MANSC1, MAP2K1, MAP3K15, MAP4, MAP7, MAP9, MAPK1, MAPK6, MARCHF6, MARCHF8, MARS2, MARVELD2, MAT1A, MBD1, MBOAT1, MCAT,
MCCC2, MCFD2, MCM10, MCM2, MCM3, MCM5, MCM8, MCOLN2, MCUB, MDH1B, MDN1, ME1, ME2, MECR, MED30, MED4, MEOX2, MET, METTL18, METTL2A, METTL2B, METTL3, METTL5, MFAP1, MFGE8,
MFSD2A, MFSD2B, MGST3, MICU1, MIF, MIGA1, MINDY2, MIP, MIR1292, MIR22, MIR34B, MIR3652, MIR3936HG, MIR4470, MIR4519, MIR4707, MIR4754, MIR564, MIR935, MIS18BP1, MKKS, MKRN1, MKRN2, MKS1, MLH1,
MLPH, MMAA, MMS22L, MNAT1, MNS1, MOCS2, MOGAT1, MORC4, MPHOSPH6, MPI, MPP2, MPPE1, MRAP2, MREG, MRPL13, MRPL15, MRPL21, MRPL24, MRPL27, MRPL39, MRPL43, MRPS24, MRPS25, MRPS31, MRPS33,
MRPS34, MRPS35, MSH2, MSH6, MTAP, MTARC2, MTBP, MTCH2, MTERF2, MTERF3, MTHFD1, MTHFD1L, MTHFSD, MTIF3, MTMR14, MTMR2, MTOR, MTR, MTREX, MTRF1L, MTRR, MTX2, MXD3, MYBL2, MYC,
MYCBP2, MYCBPAP, MYEF2, MYO1E, MYO5C, N4BP2, N4BP3, NAA20, NAA25, NAA50, NAAA, NABP2, NAE1, NAGA, NAMPT, NANS, NAP1L4, NAT16, NAT9, NAXD, NCAM1, NCAPG, NCAPH, NCBP1, NCBP2,
NCCRP1, NCOA4, NCOA5, NDFIP2, NDRG1, NDUFA13, NDUFS8, NECAB1, NECAP1, NECAP2, NEK1, NEK11, NEK9, NELFB, NEMP1, NETO2, NEU1, NEU4, NEUROD1, NEUROG2, NEUROG3, NFATC2, NFKBIZ, NGLY1, NGRN,
NHLRC3, NIPA1, NKTR, NLRP14, NMRK2, NMUR1, NOD1, NOL10, NOL8, NOLC1, NOP16, NOP58, NPDC1, NPM1, NPPC, NPRL3, NR1H2, NR2C1, NR2C2AP, NR3C2, NRROS, NSL1, NSUN5, NT5DC3, NTAQ1,
NUAK2, NUBP1, NUCB1, NUCLEOLIN, NUDCD1, NUDT9, NUF2, NUFIP1, NUP188, NUP205, NUP50, NUP58, NUP85, NUP98, NXPH2, OAT, OCA2, OCIAD2, ODC1, OLA1, OLFM1, OLIG1, OPA3, ORC2, ORC3,
OSBPL8, OTUD3, OXA1L, OXGR1, OXSM, P2RY1, P2RY2, PABPC4L, PACRGL, PAFAH1B2, PAGE4, PAICS, PAK1IP1, PAK4, PAM16, PAN2, PANX1, PARN, PARP15, PARP2, PARP9, PAXBP1, PBK, PCBD2, PCDH7,
PCK2, PCLAF, PCNA, PCNA-AS1, PCP4L1, PCYOX1L, PDCD11, PDCD2L, PDCD4, PDE12, PDE1C, PDE4A, PDE5A, PDF, PDIA3, PDIA4, PDIA5, PDK3, PDK4, PDLIM3, PDP2, PDSS1, PDZRN4, PEBP1, PECR,
PES1, PET117, PGBD2, PGD, PHACTR4, PHETA2, PHF19, PHYHIPL, PI4K2B, PICK1, PIGF, PIGT, PIK3R5, PIM3, PIN1, PITPNA, PIWIL2, PKM, PLAAT1, PLBD1, PLEK2, PLK1, PLK2, PLOD1, PLS1,
PLSCR3, PMM2, PMPCA, PMS2, PNMA3, PNMA8A, PNPLA5, PNPO, PNPT1, POFUT3, POGLUT1, POGLUT2, POGLUT3, POLD1, POLD2, POLD3, POLE, POLE2, POLE4, POLR1F, POLR1G, POLR2B, POLR2K, POLR3C, POLR3H,
POLR3K, POM121L2, POMC, PON2, POP7, POPDC1, POT1, POU3F2, PPA1, PPIA, PPID, PPIE, PPIH, PPM1G, PPME1, PPP1CB, PPP2R3C, PPP3CC, PPP6R3, PPWD1, PRCD, PRDM5, PRDX4, PRELID2, PREX2,
PRKAA2, PRKAB1, PRMT3, PRMT7, PRPF19, PRPF3, PRPF39, PRPF6, PRPS2, PRR16, PRRX2, PRSS12, PRSS23, PRSS30P, PRTFDC1, PSAT1, PSKH2, PSMA8, PSMC3IP, PSMD5, PSMD9, PTBP2, PTCD2, PTDSS2, PTER,
PTGFRN, PTH2R, PTN, PTPDC1, PTPMT1, PTPN13, PTPN2, PUM3, PURA, PUS7L, PXDN, PYCR2, PYGL, PYGO1, PYROXD1, QTRT2, RAB11A, RAB11FIP1, RAB1A, RAB20, RAB27B, RAB3GAP2, RAB7A, RABGGTA, RABL3,
RACGAP1, RAD18, RAD23A, RAD51, RAD51AP1, RAD51C, RAD54B, RAD54L, RAD9A, RAD9B, RADIL, RAET1K, RALGPS2, RALYL, RANBP1, RANBP2, RANBP3, RAP2B, RARS2, RASAL2, RASGRF2, RASSF1, RBBP4, RBM14, RBM14-RBM4,
RBM18, RBM26-AS1, RBM28, RBM33, RBM34, RBM44, RBM6, RBP7, RCBTB1, RCHY1, RCL1, RCN1, RCSD1, RDM1, REC8, RECQL, REEP4, REL-DT, RELL1, RFC1, RFC3, RFC4, RFESD, RFT1, RFX5,
RGS16, RGS22, RGS7, RHBDD1, RHCG, RHEBL1, RIBC2, RIF1, RIOK1, RIPK4, RMDN1, RMI2, RMND1, RNASE4, RNASET2, RNF103, RNF115, RNF144A, RNF168, RNF175, RNF212, RNF8, RNPC3, ROPN1L, ROR1,
RP9P, RPA2, RPF2, RPIA, RPL22, RPL22L1, RPL27, RPL37, RPL39L, RPRD1B, RPS20, RPS3A, RPS6KC1, RPS7, RPSA2, RPTOR, RPUSD4, RRP1, RRP1B, RRP8, RSAD1, RSBN1, RSL24D1, RSPO4, RTCA,
RTL8B, RUBCNL, RUFY2, RUNX3, RUVBL1, S100A10, S100A13, S1PR2, SACK1D, SACK1F, SACM1L, SAE1, SAFB, SAFB2, SAR1B, SAXO6, SAYSD1, SCAF11, SCAI, SCAND3, SCFD2, SCG3, SCGB3A1, SCP2, SDAD1,
SDC2, SDF2L1, SDHAP3, SEC14L1, SEC23IP, SEC63, SECISBP2, SELENOV, SEPHS2, SEPTIN10, SERINC5, SERPINB1, SET, SETD7, SF3A2, SFXN2, SGO1, SGSM1, SH2B1, SH3BGR, SH3GL2, SHISA3, SHISA7, SHPRH, SHQ1,
SIGMAR1, SIK2, SIL1, SIRAL1, SIRT2, SIRT5, SIX1, SKA3, SKAP1, SKAP2, SKIC3, SKP2, SLC11A2, SLC12A2-DT, SLC12A8, SLC13A5, SLC15A1, SLC16A12, SLC17A5, SLC22A5, SLC25A13, SLC25A30, SLC25A36, SLC25A39, SLC25A4,
SLC25A40, SLC25A43, SLC25A5, SLC26A2, SLC29A1, SLC2A6, SLC2A8, SLC30A2, SLC30A6, SLC35A3, SLC35A4, SLC35B3, SLC35G1, SLC36A1, SLC36A4, SLC38A1, SLC38A12, SLC39A1, SLC39A11, SLC39A6, SLC39A9, SLC49A4, SLC66A1, SLC68A1, SLC6A16,
SLC7A2, SLC7A5, SLC7A6OS, SLC9A2, SLC9B1, SLCO6A1, SLF1, SMAD4, SMC1B, SMCHD1, SMG5, SMIM11, SMIM26, SMIM43, SMS, SNAP25, SNAP91, SNHG12, SNHG20, SNHG8, SNIP1, SNRNP48, SNRPA, SNRPB, SNRPB2,
SNRPD1, SNTB1, SNTB2, SNX5, SNX9, SOAT1, SOCS4, SOD1, SOX7, SP9, SPAG1, SPAG6, SPDYA, SPEN, SPG11, SPIN4, SPO11, SPRY4, SPRYD4, SRBD1, SRFBP1, SRP19, SRP68, SRPK1, SRRM1,
SRRM2, SRRT, SRSF1, SRSF10, SRSF9, SSR1, SSX2IP, ST14, ST7-AS1, ST8SIA1, ST8SIA4, STAC, STAG1, STAG3, STARD10, STARD3, STARD7, STARD9, STAT1, STEAP1B, STEAP3, STEAP4, STK17B, STK32B, STK4,
STMN1, STOM, STON1-GTF2A1L, STRADA, STX18-AS1, STXBP5L, SUGT1P3, SULT1C2, SULT4A1, SUMF1, SUMO1, SUPT20H, SUPT3H, SUPT5H, SV2B, SYCE2, SYCP1, SYCP2L, SYCP3, SYK, SYP, SYT13, SYTL2, TAB1, TAC1,
TACO1, TACR1, TAF12, TAF1B, TAF6L, TASOR, TASOR2, TATDN3, TBC1D13, TBC1D15, TBCCD1, TBCD, TBK1, TBX20, TBX4, TCEA1, TCEAL9, TCEANC, TCERG1, TCF15, TCF25, TCL1A, TCN2, TCP11, TCTN1,
TDG, TDP2, TDRD1, TDRD12, TDRD9, TDRKH, TEKT3, TERC, TES, TESK2, TEX10, TEX22, TFAM, TFAP4, TGFB1, TGFB2, TGS1, THADA, THAP10, THAP5, THAP6, THAP7-AS1, THAP8, THOC2, THSD1P1,
THUMPD2, THUMPD3, TIMM10, TIMM8A, TINF2, TIPIN, TK1, TLE3, TLL2, TM2D1, TM4SF1, TM7SF3, TMEM106B, TMEM116, TMEM135, TMEM14B, TMEM14C, TMEM161A, TMEM167B, TMEM169, TMEM175, TMEM177, TMEM179, TMEM179B, TMEM18,
TMEM185B, TMEM186, TMEM215, TMEM222, TMEM229A, TMEM42, TMEM60, TMEM64, TMEM68, TMEM74, TMEM87A, TMEM97, TMPRSS12, TMPRSS4, TMX1, TMX3, TNC, TNFRSF1B, TNKS2, TOB2P1, TOMM20, TOMM34, TOMM70, TOP3A, TOR1A,
TP53, TPD52L2, TPD52L3, TPGS2, TPK1, TPM2, TRA2A, TRA2B, TRAF4, TRAIP, TRAM1, TRAPPC12, TRIM14, TRIM35, TRIM56, TRIM60, TRIM61, TRIM67, TRIP4, TRMT10C, TRMT11, TRMT13, TRMT2A, TRMT6, TRMT61A,
TRNT1, TRPC3, TSLIG3B, TSPAN11, TSTD1, TTC12, TTC17, TTC23L, TTC33, TTC39B, TTI1, TUBA3D, TUBGCP3, TUBGCP5, TULP3, TXLNGY, TXNDC12, TXNL4A, UACA, UBA2, UBE2B, UBE2D2, UBE2V2, UBE3D, UBQLN1,
UBR7, UBXN1, UBXN2A, UBXN8, UCHL5, UCK1, UGGT1, UGGT2, UHMK1, UHRF1, ULBP1, ULK3, UNC79, UNC93B1, UPF1, UPF3B, UQCC1, USE1, USP11, USP13, USP39, USP6NL, USPL1, UTP18, UTP20,
UTP25, UTP3, UXS1, VAC14, VASH2, VDR, VEZT, VGLL2, VGLL3, VMA21, VPS11, VPS13C, VPS26C, VSTM5, VTA1, VWA3B, VWA8, WARS2, WASHC4, WDHD1, WDR17, WDR18, WDR19, WDR31, WDR35,
WDR36, WDR53, WDR54, WDR72, WDR89, WDR90, WIPF3, WNT11, WRNIP1, WT1-AS, WTAP, WWP2, XIAP, XK, XRCC3, XRCC5, XRRA1, XTBD1, XYLB, YIPF1, YJU2B, YKT6, YWHAE, ZBTB24, ZBTB33,
ZBTB45, ZBTB49, ZC2HC1A, ZC3H11A, ZCCHC12, ZDBF2, ZDHHC1, ZFAND4, ZFHX3, ZFHX4, ZFP14, ZFP42, ZFP62, ZFR, ZFR2, ZIC1, ZIC5, ZKSCAN7, ZNF107, ZNF132, ZNF16, ZNF174, ZNF202, ZNF229, ZNF253,
ZNF26, ZNF264, ZNF268, ZNF276, ZNF280C, ZNF280D, ZNF283, ZNF284, ZNF30, ZNF302, ZNF32, ZNF324, ZNF324B, ZNF326, ZNF334, ZNF346, ZNF367, ZNF385B, ZNF416, ZNF428, ZNF451, ZNF470, ZNF473, ZNF483, ZNF501,
ZNF502, ZNF507, ZNF510, ZNF544, ZNF549, ZNF551, ZNF57, ZNF575, ZNF577, ZNF594, ZNF605, ZNF607, ZNF625, ZNF625-ZNF20, ZNF628, ZNF644, ZNF696, ZNF700, ZNF707, ZNF75D, ZNF770, ZNF781, ZNF786, ZNF792, ZNF799,
ZNF804B, ZNF843, ZNF846, ZNF879, ZNF880, ZNHIT3, ZNRF2, ZPBP, ZSWIM2, ZSWIM7
